Set: Trigeminal_ganglion (part 1 of 2)
Species: Homo sapiens
Database: Enrichr library Jensen TISSUES
Set type: genes or proteins expressed in a tissue or cell type
Resource: http://tissues.jensenlab.org/

Genes (4239):
61E3 A1CF A2M A6NFM0 AADAT AAMDC AARS1 AARS2 AASDHPPT ABAT ABCA13 ABCA5 ABCA6 ABCA8 ABCB9 ABCC1 ABCD3 ABCE1 ABHD11 ABHD14B ABHD17A ABHD18 ABHD3 ABI1 ABI3BP
ABITRAM ABLIM1 ABRACL ABTB1 AC115618 ACAA1 ACAA2 ACADS ACADSB ACADVL ACAP1 ACAT1 ACAT2 ACIN1 ACLY ACOT8 ACP1 ACSL5 ACTA2 ACTG2 ACTL8 ACTN1 ACTR10 ACTR1A ACTR1B
ACTR2 ACTR3 ACVR2A ACYP2 ADAM10 ADAM12 ADAM32 ADAM9 ADAMTS1 ADAMTS15 ADAMTS18 ADAMTS19 ADAMTS3 ADAMTSL3 ADAMTSL4 ADAR ADCK2 ADCY3 ADCY4 ADCY5 ADD1 ADD3 ADGRG1 ADH1B ADH4
ADH5 ADI1 ADIPOR1 ADIPOR2 ADIRF ADM ADNP ADO ADPGK ADRA2C ADRB2 ADRM1 ADSL AEBP1 AEBP2 AFAP1 AFF3 AFF4 AFG2A AFTPH AGAP3 AGBL3 AGPAT1 AGPAT3 AGPAT5
AGR3 AGT AGXT2 AHCTF1 AHCY AHNAK AHR AHSA1 AHSA2P AIG1 AIMP1 AIP AK2 AK5 AK7 AKAP11 AKAP12 AKAP13 AKAP17A AKAP8 AKAP8L AKIP1 AKIRIN1 AKIRIN2 AKR1B1
AKR1E2 AKR7A2 AKT3 AKTIP ALCAM ALDH18A1 ALDH2 ALDH3A2 ALDH6A1 ALDH9A1 ALDOB ALDOC ALG13 ALG5 ALK ALKBH4 ALOX15 ALS2CL AMD1 AMMECR1 AMN AMPD2 AMT AMZ2 ANAPC1
ANAPC11 ANAPC13 ANAPC7 ANGEL1 ANKAR ANKRA2 ANKRD10 ANKRD13C ANKRD16 ANKRD2 ANKRD20A1 ANKRD24 ANKRD30B ANKRD31 ANKRD35 ANKRD36C ANKRD42 ANKS1A ANO8 ANP32B ANP32E ANXA1 ANXA11 ANXA4 ANXA5
ANXA6 ANXA7 AP1B1 AP1S3 AP2A1 AP2B1 AP2M1 AP3B1 AP3S1 APBA2 APBB1 APC2 APEX1 APLP2 APOBEC3G APOC2 APOD APOE APOL1 APOL2 APOL3 APOO APP APPBP2 APRT
AQP1 AQP6 ARB2A ARF3 ARF4 ARF5 ARFGAP1 ARFGAP3 ARFGEF1 ARFGEF3 ARFIP2 ARFRP1 ARGLU1 ARHGAP1 ARHGAP10 ARHGAP17 ARHGAP18 ARHGAP21 ARHGAP22 ARHGAP26 ARHGAP35 ARHGAP4 ARHGAP42 ARHGAP45 ARHGEF1
ARHGEF10 ARHGEF10L ARHGEF12 ARHGEF17 ARHGEF2 ARHGEF25 ARHGEF6 ARID5B ARK2C ARK2N ARL13A ARL3 ARL4D ARL5A ARL6IP1 ARL6IP4 ARL6IP5 ARMC5 ARMCX1 ARMCX6 ARMH3 ARNT2 ARPC1A ARPC2 ARPC3
ARPC4 ARPC5 ARPP19 ARRDC1 ARRDC1-AS1 ARSG ARSK ARTN ARV1 ARVCF AS3MT ASAH1 ASAP1 ASAP2 ASAP3 ASB1 ASB8 ASCC3 ASCL1 ASH2L ASIC4 ASL ASMTL ASPH ASS1
ASXL2 ATAT1 ATF3 ATF4 ATF5 ATG12 ATG13 ATG3 ATG4C ATG4D ATOH8 ATOSA ATOSB ATOX1 ATP11B ATP13A1 ATP13A3 ATP13A4 ATP1A1-AS1 ATP1A2 ATP1B3 ATP2B4 ATP5F1A ATP5F1B ATP5F1C
ATP5F1D ATP5F1E ATP5IF1 ATP5MC2 ATP5MC3 ATP5MF ATP5MG ATP5MJ ATP5MK ATP5PB ATP5PD ATP5PF ATP5PO ATP6AP1 ATP6AP2 ATP6V0C ATP6V0D1 ATP6V0E1 ATP6V0E2 ATP6V1B2 ATP6V1F ATP6V1G1 ATP8A2 ATP8B4 ATP9A
ATPAF1 ATRN ATRNL1 ATXN10 ATXN2L AUP1 AVPI1 AVPR1B AWAT1 AZGP1 AZI2 AZIN2 B1B108 B1H0U8 B2M B3GLCT B3GNT1 B3GNT4 B4GALT1 B4GALT4 B4GALT5 BAG1 BAG6 BAHD1 BAIAP2
BANF1 BAP1 BASP1 BAZ1B BAZ2A BBC3 BBOF1 BBS1 BBS2 BBX BCAN BCAS1 BCAS2 BCAT2 BCCIP BCKDHB BCL11A BCL2 BCL2L1 BCL2L13 BCL7C BCLAF1 BCOR BCR BECN1
BEND5 BEX1 BEX3 BHLHE40 BICRA BIRC2 BIRC6 BIVM BLCAP BLOC1S1 BLOC1S6 BLTP1 BLTP3B BLVRB BLZF1 BMI1 BMP1 BMP7 BNC2 BNIP2 BNIP3L BOC BOK BORCS6 BPHL
BRD2 BRD3 BRD4 BRD7 BRD9 BRMS1L BROX BRWD3 BSDC1 BTAF1 BTBD1 BTBD16 BTBD2 BTBD6 BTF3L4 BTG1 BTG2 BTN2A2 BTN3A1 BTN3A3 BTNL3 BUB3 BUD31 BZW1 BZW2
C11ORF48 C11orf58 C12orf57 C12orf76 C14orf39 C15orf61 C16orf78 C17orf75 C19orf53 C1D C1GALT1 C1GALT1C1 C1orf122 C1orf198 C1orf35 C1orf52 C1orf56 C1orf87 C1QA C1QB C1QBP C1QTNF6 C1R C1RL C1S
C2CD2L C2orf69 C3orf18 C5orf15 C5orf24 C6orf62 C7 C9orf85 CA14 CA3 CAB39 CABIN1 CACYBP CADM1 CAGE1 CALB1 CALCA CALCOCO1 CALCOCO2 CALD1 CALM1 CALM2 CALM3 CALML4 CALR
CALU CAMK2G CAMK2N2 CAMLG CAMTA1 CANT1 CANX CAP1 CAPN12 CAPN2 CAPNS1 CAPRIN1 CAPRIN2 CAPS2 CAPZA2 CAPZB CARHSP1 CARM1 CARMIL2 CARMIL3 CARS1 CASC3 CASD1 CASK CASP6
CASP8 CASP9 CAST CASZ1 CATSPERZ CAV1 CAV2 CAVIN1 CAVIN3 CBR1 CBX1 CBX2 CBX3 CBX5 CBX6 CBX7 CCAR1 CCDC110 CCDC117 CCDC120 CCDC125 CCDC148 CCDC154 CCDC157 CCDC174
CCDC18 CCDC186 CCDC198 CCDC22 CCDC25 CCDC28B CCDC59 CCDC62 CCDC71 CCDC73 CCDC8 CCDC83 CCDC85A CCDC9 CCDC90B CCDC92 CCER1 CCKBR CCL2 CCN1 CCN2 CCNC CCND3 CCNDBP1 CCNG1
CCNG2 CCNI CCNP CCNY CCNYL1 CCS CCT3 CCT4 CCT5 CCT6A CCT8 CD109 CD151 CD164 CD2 CD226 CD2BP2 CD40 CD46 CD47 CD59 CD6 CD63 CD68 CD74
CD81 CD83 CD9 CD99 CDAN1 CDC123 CDC14B CDC16 CDC20 CDC42 CDC42BPA CDC42SE2 CDC50A CDH11 CDH13 CDH19 CDH2 CDHR3 CDIPT CDK10 CDK12 CDK14 CDK17 CDK2AP1 CDK2AP2
CDK5RAP3 CDKN1A CDNF CDRT15 CDRT4 CEACAM19 CEBPB CEBPD CELF1 CELF2 CELF3 CELF4 CENPB CENPBD1P CENPH CENPK CENPL CENPP CENPS-CORT CENPU CEP104 CEP128 CEP170 CEP19 CEP20
CEP290 CEP44 CEP57L1 CEP85L CERKL CERS6 CES1 CES2 CETN3 CFAP210 CFAP298 CFAP300 CFAP36 CFAP410 CFAP43 CFAP45 CFAP53 CFAP58 CFAP68 CFAP97D1 CFB CFH CGAS CGGBP1 CHAC2
CHCHD3 CHCHD7 CHCT1 CHD4 CHD6 CHID1 CHL1 CHLSN CHMP1A CHMP2B CHMP3 CHMP4A CHMP4B CHMP5 CHMP7 CHORDC1 CHP1 CHPF CHPT1 CHRDL1 CHRNB2 CHST15 CHST9 CHUK CHURC1-FNTB
CIAO2A CIAPIN1 CIC CIDEB CILK1 CIMIP2A CIMIP2C CIZ1 CKAP4 CKB CKS2 CLASRP CLCC1 CLCN3 CLCN7 CLDN1 CLDN5 CLEC18C CLEC2B CLEC3B CLEC4F CLIC1 CLIC4 CLIC5 CLINT1
CLIP1 CLIP3 CLK1 CLK2 CLK3 CLN5 CLNK CLNS1A CLPP CLPX CLSTN3 CLTA CLTC CLTRN CLU CLUH CMAS CMC2 CMC4 CMPK2 CMTR1 CMYA5 CNBP CNDP2 CNGB3
CNIH1 CNIH4 CNOT1 CNOT2 CNOT9 CNP CNPPD1 CNPY2 CNPY3 CNPY4 CNST CNTN4 CNTNAP1 CNTRL COA4 COASY COG1 COG6 COG8 COL10A1 COL11A2 COL16A1 COL18A1 COL1A2 COL24A1
COL27A1 COL28A1 COL3A1 COL4A1 COL4A2 COL5A3 COL6A1 COL6A2 COL6A3 COLGALT1 COMMD2 COMMD3 COMMD8 COMP COPB1 COPB2 COPG1 COPRS COPS5 COPS6 COPS8 COPS9 COPZ1 COQ8B COTL1
COX14 COX17 COX4I1 COX5A COX5B COX6A1 COX6B1 COX6C COX7A1 COX7A2 COX7A2L COX7B COX7C COX8A COXFA4 CPAP CPE CPN2 CPSF2 CPSF7 CPT1A CPT1B CPTP CRACDL CRAT
CRBN CRCP CREB3L1 CREB3L2 CREB3L3 CREG1 CRELD2 CRIP1 CRIPTO CRISPLD2 CRMP1 CROCC CROT CRTAC1 CRTC3 CRY2 CRYAB CRYBG3 CRYGD CS CSDE1 CSF1 CSGALNACT2 CSK CSMD3
CSN2 CSNK1A1 CSNK1E CSNK1G2 CSNK2B CSPG4 CSPP1 CSRNP1 CSRP1 CSRP2 CST3 CSTB CSTF2 CSTF3 CSTPP1 CTBP2 CTDNEP1 CTDSP1 CTNNA1 CTNNA3 CTNNAL1 CTNNB1 CTNNBL1 CTNND1 CTRC
CTSB CTSD CTSF CTSH CTSK CTSL CUBN CUEDC2 CUL1 CUL3 CUL5 CUTA CUX1 CWC22 CXCL10 CXCL12 CXCL14 CXCL8 CXCR2 CXCR4 CYB561D1 CYB5A CYB5B CYB5R3 CYB5R5
CYBC1 CYCS CYFIP2 CYGB CYP1B1 CYP27A1 CYP2A13 CYP2A7 CYP4F12 CYP4F2 CYP51A1 CYRIB CYSLTR1 CYSLTR2 CYSTM1 CZIB DAAM2 DAB1 DAD1 DAG1 DALRD3 DAP3 DAPK1 DAPK3 DARS1
DAW1 DAZAP2 DBP DCAF4L1 DCAF6 DCAF7 DCBLD1 DCDC2 DCLK3 DCN DCP2 DCTN2 DCTN3 DCTN5 DCTN6 DDAH2 DDB1 DDB2 DDHD1 DDIT3 DDIT4 DDOST DDR1 DDRGK1 DDX1
DDX17 DDX18 DDX19B DDX21 DDX24 DDX3X DDX42 DDX46 DDX49 DDX5 DDX50 DDX53 DDX54 DDX55 DDX59 DDX60L DECR2 DEGS1 DEK DELE1 DENND4B DENND4C DENND5A DENR DEPP1
DERL2 DES DEUP1 DFFA DGAT2L6 DGCR2 DGCR6 DGKD DGKE DGUOK DHFR DHRS1 DHRS3 DHRS4 DHRSX DHX15 DHX16 DHX30 DHX32 DHX34 DHX36 DHX40 DHX9 DIAPH1 DIPK1A
DIRC1 DKC1 DKK3 DLD DLGAP1 DMBT1 DMGDH DMKN DMP1 DMRT2 DMRTB1 DMTN DMWD DNAAF2 DNAAF5 DNAAF9 DNAH17 DNAH3 DNAH6 DNAI3 DNAJA1 DNAJA3 DNAJB1 DNAJB12 DNAJB6
DNAJB9 DNAJC10 DNAJC2 DNAJC4 DNAJC8 DNASE1 DNM1 DNMBP DNMT1 DNTTIP1 DNTTIP2 DOCK1 DOCK11 DOCK3 DOCK7 DOCK9 DOHH DOK1 DPH1 DPM1 DPP10 DPP7 DPP9 DPY19L4 DPY30
DPYSL2 DR1 DRAM2 DRC1 DRC2 DRC4 DRC8 DRG1 DRG2 DSE DSEL DSN1 DSPP DST DSTN DTD2 DTNBP1 DTX4 DUOX2 DUS2 DUSP1 DUSP14 DUSP22 DUSP26 DUT
DVL1 DVL3 DXO DYDC1 DYDC2 DYNC1H1 DYNC1I2 DYNC1LI1 DYNC1LI2 DYNC2I2 DYNC2LI1 DYNLL1 DYNLRB1 DYNLT2 DYSF E7EML2 EAF1 ECE1 ECHS1 ECM2 ECPAS ECSIT EDEM3 EDF1 EDIL3
EDNRB EDRF1 EEA1 EEF1B2 EEF1D EEF2 EEIG1 EFCAB13 EFCAB14 EFEMP1 EFHD2 EFNA1 EFNB1 EFTUD2 EGFL8 EGFLAM EGR1 EGR4 EHD1 EHD4 EHHADH EI24 EIF1 EIF1AX EIF1AY
EIF1B EIF2AK3 EIF2AK4 EIF2B2 EIF2S1 EIF2S2 EIF3B EIF3CL EIF3E EIF3F EIF3G EIF3H EIF3I EIF3K EIF3L EIF4A1 EIF4A2 EIF4A3 EIF4B EIF4E2 EIF4EBP1 EIF4G1 EIF4G2 EIF4H EIF5
EIF5A EIF5B EIF6 ELAVL3 ELMOD2 ELOB ELOC ELOF1 ELOVL4 ELP3 EMC7 EMILIN2 EML2 EML4 EML6 EMP1 ENAH ENC1 ENDOD1 ENGASE ENO1 ENO2 ENOPH1 ENPP4 ENSA
ENTR1 ENTREP2 ENTREP3 ENY2 EOMES EP300 EPAS1 EPB41L2 EPB41L5 EPHB3 EPHB4 EPHX1 EPM2AIP1 EPRS1 EPS15 ERAP1 ERCC1 ERCC5 ERF ERG28 ERGIC1 ERH ERI1 ERLEC1 ERP29
ERP44 ERV3-1 ESCO2 ESD ESF1 ESPN ESRRA ESYT1 ESYT2 ETFA ETFB ETS2 ETV3 ETV7 EVA1A EVI2B EVPL EWSR1 EXOC3 EXOC3L2 EXOC4 EXOC6B EXOG EXOSC1 EXOSC3
EXOSC7 EXOSC9 EZH1 F2RL2 F3 F5H5A5 F8A1 F8A2 F8VRJ9 FA2H FAAP20 FABP5 FADS1 FADS2 FAF2 FAH FAHD2B FAIM FAM107A FAM111B FAM120A FAM133A FAM153A FAM153B FAM156A
FAM162B FAM168A FAM171A1 FAM174A FAM174C FAM184A FAM193B FAM20B FAM222B FAM229B FAM32A FAM3D FAM43B FAM50A FAM53B FAM53C FAM81B FAM89B FAM8A1 FANCF FANCL FANK1 FARSB FASN FASTK
FAT4 FAU FBH1 FBLN1 FBRS FBXL12 FBXL14 FBXL3 FBXL7 FBXO16 FBXO34 FBXO4 FBXO41 FBXO7 FBXO8 FBXO9 FBXW11 FBXW8 FBXW9 FCF1 FCGRT FDFT1 FDPS FDX1 FEM1C
FERD3L FERMT2 FEZ1 FEZ2 FGD1 FGF1 FGF13 FGF21 FGFR1 FGL2 FH FHIT FHL1 FHL2 FHL5 FIBP FIP1L1 FKBP15 FKBP1A FKBP1C FKBP2 FKBP3 FKBP4 FKBP8 FLG
FLII FLNA FLNB FLOT2 FLRT2 FLYWCH2 FMN1 FMOD FMR1 FN1 FNBP1 FNBP1L FNBP4 FNDC3A FNTA FOLR1 FOLR2 FOLR3 FOS FOSL2 FOXA3 FOXH1 FOXJ1 FOXJ2 FOXN3
FOXO1 FOXO3 FOXO4 FOXP1 FPGS FRA10AC1 FRG1 FRMD5 FSCB FSCN1 FSD1L FSTL1 FSTL5 FTH1 FTO FUBP1 FUBP3 FUNDC1 FURIN FUS FUT3 FUT7 FUT8 FUZ FXR2
FXYD1 FXYD3 FXYD6 FYB1 FYN FYRD1 FZD3 G0S2 G3BP1 GAB3 GAB4 GABARAP GABARAPL2 GABARAPL3 GABPB2 GABRR2 GADD45A GADD45B GADD45GIP1 GAK GALNT11 GALNT2 GALNTL5 GALNTL6 GANAB
GAPVD1 GAR1 GAREM2 GARS1 GAS2 GAS7 GATAD2B GATD3 GATM GBP4 GBP7 GCC2 GCN1 GCOM1 GCSH GDE1 GDF11 GDI1 GDI2 GDPD1 GDPD2 GEM GEMIN2 GEMIN5 GET1
GET4 GFER GFOD1 GGA1 GGACT GGCT GGPS1 GH2 GHITM GIGYF2 GIMAP7 GINM1 GINS2 GIPC1 GIT1 GJA1 GKAP1 GLDN GLG1 GLI3 GLMP GLO1 GLP1R GLRX GLRX2
GLRX5 GLS2 GLT1D1 GLT8D1 GLUL GMFB GMNN GMPS GNA12 GNA14 GNAI2 GNAQ GNB1 GNG12 GNG5 GNG5B GNGT1 GNL1 GNL3 GNPDA1 GNPTG GOLGA3 GOLGA7 GOLM2 GOLPH3
GON7 GOSR2 GOT1 GOT2 GP1BB GP6 GPAT4 GPATCH4 GPBP1 GPC5 GPM6B GPN1 GPN3 GPR107 GPR153 GPR27 GPS1 GPX3 GPX4 GRAMD2A GRAMD2B GRB10 GRB2 GRB7 GRHPR
GRIK1 GRINA GRIPAP1 GRK6 GRM4 GRN GRPEL2 GRTP1 GSK3A GSN GSS GSTA3 GSTA4 GSTK1 GSTM3 GSTO1 GSTP1 GSTZ1 GTF2A2 GTF2E2 GTF2F1 GTF2F2 GTF2H2 GTF2H2C GTF2H5
GTF2I GTF3C1 GTF3C2 GTF3C4 GTPBP4 GTPBP8 GTSF1L GUCA2A GUCY1A1 GUK1 GYG1 GYPC GZMK H1-0 H1-8 H2AC11 H2AC21 H2AC25 H2AX H2AZ1 H2AZ2 H2BC21 H2BC26 H2BW2 H3-3A
H3-3B H3-5 H3BLX2 H4C3 H4C9 HACD2 HACE1 HADH HADHA HADHB HAGH HAGHL HAMP HAT1 HAUS5 HAUS6 HAX1 HCFC1R1 HCLS1 HDAC1 HDAC2 HDAC3 HDAC6 HDAC7 HDAC8
HDDC2 HDGFL1 HDHD5 HDLBP HDX HEATR5A HEBP2 HECA HECTD1 HEG1 HELQ HEMGN HEMK2 HERC4 HERPUD1 HES1 HEXB HEY1 HGS HHLA2 HIF1A HIGD1A HILPDA HINT1 HIPK1
HIPK2 HIVEP2 HK1 HLA-DMB HLA-DPB1 HLA-DQB1 HLA-DRA HLA-E HLCS HMBOX1 HMGA1 HMGB2 HMGCL HMGCS1 HMGN1 HMGN3 HMGN4 HMOX2 HMX1 HMX3 HNF1B HNRNPA0 HNRNPA2B1 HNRNPA3 HNRNPAB
HNRNPC HNRNPD HNRNPDL HNRNPF HNRNPH1 HNRNPH2 HNRNPH3 HNRNPK HNRNPL HNRNPM HNRNPR HNRNPU HNRNPUL1 HNRNPUL2 HORMAD1 HOXB-AS3 HOXB3 HOXC13 HOXC4 HP HP1BP3 HPCAL1 HPS5 HPS6 HRAS
HRNR HS3ST2 HS6ST2 HSBP1 HSD17B12 HSD17B4 HSF2 HSF4 HSP90AA1 HSP90AB1 HSP90B1 HSPA12A HSPA12B HSPA1A HSPA1B HSPA2 HSPA4 HSPA5 HSPA8 HSPA9 HSPB1 HSPB2 HSPB6 HSPB8 HSPBP1
HSPD1 HSPE1 HSPG2 HSPH1 HTATSF1 HTR6 HTT HUWE1 HYOU1 IARS1 IARS2 IBA57 IBSP IBTK ICAM1 ICE1 ID2 ID4 IDH3B IDI2 IER2 IER3IP1 IER5 IFFO1 IFI16
IFI27 IFI30 IFI35 IFI6 IFITM1 IFNAR2 IFNGR1 IFNGR2 IFNK IFRD1 IFT57 IFT80 IFT81 IGBP1 IGF2 IGFBP3 IGFBP4 IGFBP5 IGFBP6 IGFBP7 IGSF5 IGSF9 IK IKZF1 IL17RA
IL17RE IL18 IL18BP IL1R1 IL1RAP IL22RA2 IL36RN IL3RA IL6ST IL7 ILF3 ILK IMMP2L IMP3 IMP4 IMPA1 IMPDH1 INF2 INO80B INO80D INPP5A INPP5E INSIG1 INTS10 INTS3
INVS IPO11 IPO13 IPO4 IPO7 IQCC IQGAP1 IQGAP3 IQSEC2 IRAK1 IRAK4 IRF2BP1 IRF3 IRGQ IRX3 ISCU ISG15 ISL2 ISOC1 ISY1 ITGA1 ITGA5 ITGA9 ITGAE ITGAL
ITGAV ITGB1 ITGB4 ITIH2 ITIH5 ITM2A ITM2B ITM2C ITPA ITPK1 ITPR1 ITPRID2 ITPRIP IVNS1ABP JADE1 JAG1 JAM2 JCAD JCHAIN JMJD1C JPT1 JSRP1 JTB JUNB JUND
JUP KANSL1L KARS1 KAT2A KAT6A KAT8 KATNIP KAZN KCMF1 KCNA5 KCNA6 KCNAB2 KCNG4 KCNH3 KCNH6 KCNJ15 KCNK1 KCNK5 KCNN2 KCNN4 KCNS1 KCNT2 KCTD1 KCTD12 KCTD3
KCTD7 KDELR2 KDM1B KDM2A KDM3A KDM4A KDM4B KDM5C KEAP1 KGD4 KHDRBS1 KHDRBS2 KHDRBS3 KHSRP KIAA0319L KIAA0930 KIAA1143 KIAA1586 KIAA1958 KIDINS220 KIF13A KIF1B KIF1C KIF21A KIF23
KIF27 KIF3B KIF5B KIF5C KIFBP KIFC3 KIRREL2 KLC1 KLF10 KLF14 KLF16 KLF2 KLF4 KLF5 KLF9 KLHDC3 KLHL23 KLHL38 KLHL9 KLK1 KLK9 KMT2E KMT5C KPNA2 KPNA6
KPNB1 KRR1 KRT10 KRTAP3-2 KRTAP4-2 KTN1 KYAT3 KYNU L1CAM LAMA1 LAMA2 LAMB1 LAMB4 LAMC2 LAMP1 LAMTOR1 LAMTOR3 LAMTOR5 LANCL1 LAP3 LAPTM4A LAPTM4B LARP1B LARP4 LARP7
LARS1 LAS1L LASP1 LAT2 LBX2 LCLAT1 LCMT1 LCN2 LCN8 LCP2 LDB2 LDHA LDOC1 LEMD2 LEMD3 LENG1 LENG8 LEPR LEPROT LGALS1 LGALS3 LGALS3BP LGALS8 LGALS9 LHFPL2
LHFPL6 LHX8 LIF LILRA4 LIMCH1 LIME1 LIMS1 LIMS2 LIMS4 LIN28B LIN54 LIN7C LIPE LIPI LIPJ LIPM LITAF LLPH LMAN1L LMBR1L LMBRD1 LMNA LMNB1 LMNTD1 LMO4
LMOD3 LMTK1 LMTK3 LOC100132247 LONP1 LONP2 LPAR1 LPIN1 LPIN2 LPL LPP LRCH4 LRIG1 LRP1 LRP10 LRP11 LRP6 LRR1 LRRC2 LRRC39 LRRC40 LRRC4C LRRC58 LRRC59 LRRC61
LRRC7 LRRC8A LRRC8D LRRCC1 LRRFIP1 LRRIQ1 LRRIQ3 LRRK2 LRRTM4 LRSAM1 LSAMP LSG1 LSM12 LSM3 LSM5 LSM6 LSM7 LSMEM2 LSP1 LTAP1 LTBP2 LTBR LUC7L3 LUM LUZP1
LVRN LYG1 LYPLA1 LYSMD1 LZIC LZTR1 LZTS3 MAB21L4 MACF1 MACROH2A1 MACROH2A2 MAEA MAFF MAGEA2 MAGEA9 MAGED1 MAGED2 MAGEH1 MAGI3 MAGOH MAIP1 MAL MAN1A1 MAN2A2 MAN2B2
MANF MAP10 MAP1A MAP1B MAP1LC3B MAP1LC3B2 MAP1S MAP2K3 MAP2K5 MAP3K11 MAP3K12 MAP3K8 MAP4 MAP4K5 MAP7D1 MAPK12 MAPK1IP1L MAPK8IP1 MAPK8IP2 MAPK8IP3 MAPKAPK2 MAPKAPK3 MAPKBP1 MAPRE2 MAPRE3
MARCHF4 MARCHF6 MARCKS MARK3 MARK4 MARS1 MARVELD3 MAST2 MAT2A MAT2B MATCAP2 MATN2 MATR3 MAX MBD1 MBD3 MBD4 MBIP MBNL1 MBNL2 MBOAT7 MBP MBTPS1 MCAM MCC
MCCC1 MCCD1 MCL1 MCM7 MCTP1 MDH1 MDH2 MDM2 MDM4 MEA1 MED10 MED13 MED13L MED15 MED29 MED7 MEGF9 MEPCE MEST METAP1 METAP2 METTL14 METTL15 METTL21A METTL26
METTL3 METTL5 METTL9 MFAP1 MFGE8 MFN2 MFRP MFSD2A MFSD6 MGAT1 MGLL MGP MGST1 MGST2 MGST3 MIA MIA2 MIB1 MICB MICOS13 MICU1 MIDN MIF MIIP MIMS2
MINDY2 MINDY3 MIPOL1 MIS18BP1 MISO1 MISP MITF MKNK1 MKNK2 MKRN1 MLEC MLF2 MLH1 MLX MLXIPL MMADHC MMGT1 MMP14 MMP19 MMP2 MMP24 MMP25 MND1 MNDA MNMIP1
MNT MOAP1 MOB1A MOB3B MOB4 MOBP MOCS2 MOGAT3 MON1A MON2 MORC2 MORF4L1 MORF4L2 MOSPD3 MPC1 MPHOSPH10 MPHOSPH6 MPP1 MPP3 MPPED1 MPV17 MPV17L2 MPZ MRC2 MRFAP1
